microRNA set: Harderian gland
Species: Rattus norvegicus
Database: miEAA, Published expressed tissue mature

microRNAs (267):
rno-let-7a-1-3p, rno-let-7a-5p, rno-let-7b, rno-let-7b-3p, rno-let-7c-1-3p, rno-let-7c-5p, rno-let-7d, rno-let-7d-3p, rno-let-7e, rno-let-7f-5p, rno-let-7i, rno-miR-1-3p, rno-miR-1-5p, rno-miR-100-5p, rno-miR-101a-3p, rno-miR-101b-3p, rno-miR-103-3p, rno-miR-106b-5p, rno-miR-107-3p, rno-miR-10a-5p, rno-miR-10b-5p, rno-miR-1188-3p, rno-miR-1224, rno-miR-1249, rno-miR-125a-3p,
rno-miR-125a-5p, rno-miR-125b-5p, rno-miR-126a-3p, rno-miR-126a-5p, rno-miR-127-3p, rno-miR-128-3p, rno-miR-129-1-3p, rno-miR-129-2-3p, rno-miR-130a-3p, rno-miR-130b-3p, rno-miR-130b-5p, rno-miR-133a-3p, rno-miR-133a-5p, rno-miR-133b-3p, rno-miR-135a-5p, rno-miR-135b-5p, rno-miR-136-3p, rno-miR-136-5p, rno-miR-139-3p, rno-miR-140-3p, rno-miR-140-5p, rno-miR-141-3p, rno-miR-142-3p, rno-miR-142-5p, rno-miR-143-3p,
rno-miR-143-5p, rno-miR-145-5p, rno-miR-146a-5p, rno-miR-146b-5p, rno-miR-148b-3p, rno-miR-150-3p, rno-miR-150-5p, rno-miR-151-5p, rno-miR-152-3p, rno-miR-154-5p, rno-miR-15b-3p, rno-miR-15b-5p, rno-miR-16-5p, rno-miR-17-5p, rno-miR-181a-1-3p, rno-miR-181a-5p, rno-miR-181b-5p, rno-miR-181c-5p, rno-miR-181d-5p, rno-miR-182, rno-miR-183-3p, rno-miR-183-5p, rno-miR-184, rno-miR-185-5p, rno-miR-186-5p,
rno-miR-188-5p, rno-miR-18a-5p, rno-miR-190a-3p, rno-miR-190a-5p, rno-miR-191a-3p, rno-miR-192-5p, rno-miR-193a-3p, rno-miR-194-5p, rno-miR-1949, rno-miR-195-5p, rno-miR-196a-5p, rno-miR-196b-5p, rno-miR-196c-5p, rno-miR-199a-3p, rno-miR-199a-5p, rno-miR-19a-3p, rno-miR-19b-3p, rno-miR-200a-3p, rno-miR-200a-5p, rno-miR-200b-3p, rno-miR-200b-5p, rno-miR-200c-3p, rno-miR-202-3p, rno-miR-203a-3p, rno-miR-203b-3p,
rno-miR-204-5p, rno-miR-205, rno-miR-206-3p, rno-miR-20a-3p, rno-miR-20a-5p, rno-miR-20b-5p, rno-miR-21-5p, rno-miR-210-3p, rno-miR-211-3p, rno-miR-211-5p, rno-miR-212-3p, rno-miR-214-3p, rno-miR-218a-5p, rno-miR-219a-5p, rno-miR-22-3p, rno-miR-22-5p, rno-miR-221-3p, rno-miR-222-3p, rno-miR-223-3p, rno-miR-224-5p, rno-miR-23a-3p, rno-miR-23b-3p, rno-miR-24-2-5p, rno-miR-24-3p, rno-miR-25-3p,
rno-miR-26a-5p, rno-miR-26b-5p, rno-miR-27a-3p, rno-miR-27b-3p, rno-miR-28-5p, rno-miR-290, rno-miR-296-5p, rno-miR-298-5p, rno-miR-2985, rno-miR-299a-5p, rno-miR-29a-3p, rno-miR-29a-5p, rno-miR-29b-3p, rno-miR-29c-3p, rno-miR-29c-5p, rno-miR-300-3p, rno-miR-300-5p, rno-miR-301a-3p, rno-miR-301b-3p, rno-miR-3085, rno-miR-30a-3p, rno-miR-30a-5p, rno-miR-30b-3p, rno-miR-30b-5p, rno-miR-30c-1-3p,
rno-miR-30c-2-3p, rno-miR-30c-5p, rno-miR-30d-3p, rno-miR-30d-5p, rno-miR-30e-3p, rno-miR-30e-5p, rno-miR-31a-3p, rno-miR-31a-5p, rno-miR-32-5p, rno-miR-320-3p, rno-miR-322-3p, rno-miR-322-5p, rno-miR-324-3p, rno-miR-324-5p, rno-miR-326-3p, rno-miR-327, rno-miR-328a-3p, rno-miR-328a-5p, rno-miR-329-3p, rno-miR-33-5p, rno-miR-331-3p, rno-miR-331-5p, rno-miR-335, rno-miR-337-3p, rno-miR-338-3p,
rno-miR-340-3p, rno-miR-340-5p, rno-miR-342-3p, rno-miR-345-5p, rno-miR-347, rno-miR-34a-5p, rno-miR-34b-5p, rno-miR-34c-5p, rno-miR-350, rno-miR-352, rno-miR-3544, rno-miR-3547, rno-miR-3549, rno-miR-3558-3p, rno-miR-3559-5p, rno-miR-3562, rno-miR-3573-3p, rno-miR-3584-5p, rno-miR-3588, rno-miR-3593-3p, rno-miR-361-3p, rno-miR-361-5p, rno-miR-362-3p, rno-miR-362-5p, rno-miR-365-3p,
rno-miR-369-5p, rno-miR-370-3p, rno-miR-374-5p, rno-miR-375-3p, rno-miR-376b-5p, rno-miR-376c-3p, rno-miR-378a-3p, rno-miR-378a-5p, rno-miR-379-5p, rno-miR-381-3p, rno-miR-382-5p, rno-miR-409a-3p, rno-miR-411-3p, rno-miR-411-5p, rno-miR-421-3p, rno-miR-423-5p, rno-miR-425-5p, rno-miR-429, rno-miR-434-3p, rno-miR-450a-5p, rno-miR-451-5p, rno-miR-455-3p, rno-miR-466b-2-3p, rno-miR-466b-3p, rno-miR-466b-5p,
rno-miR-483-3p, rno-miR-483-5p, rno-miR-484, rno-miR-487b-3p, rno-miR-494-3p, rno-miR-495, rno-miR-497-5p, rno-miR-499-5p, rno-miR-500-3p, rno-miR-505-3p, rno-miR-505-5p, rno-miR-511-3p, rno-miR-532-3p, rno-miR-532-5p, rno-miR-539-5p, rno-miR-542-3p, rno-miR-542-5p, rno-miR-582-3p, rno-miR-582-5p, rno-miR-598-3p, rno-miR-652-3p, rno-miR-652-5p, rno-miR-664-2-5p, rno-miR-664-3p, rno-miR-667-3p,
rno-miR-672-5p, rno-miR-674-3p, rno-miR-702-3p, rno-miR-7a-1-3p, rno-miR-7a-5p, rno-miR-7b, rno-miR-872-5p, rno-miR-874-3p, rno-miR-877, rno-miR-92a-3p, rno-miR-92b-3p, rno-miR-93-5p, rno-miR-96-5p, rno-miR-98-5p, rno-miR-99a-3p, rno-miR-99a-5p, rno-miR-99b-5p
